Organism: Mus musculus (genes given as human orthologs)
Source: Harmonizome dataset MPO Gene-Phenotype Associations
Set type: phenotype
Association: gene-phenotype associations from phenotyping studies of knockout mice
Measurement: association by various assays depending on phenotype

Genes (10):
SELENON MTM1 SLC4A4 MSTN PLIN1 PPARGC1A SGCB FST INHBA MYOZ1

Gene set: abnormal gastrocnemius weight
any anomaly of the weight of the two-headed large muscle of the posterior portion of the lower hindleg, the most superficial of the calf muscles (Mammalian Phenotype Ontology, MP_0013188)
Link: http://www.informatics.jax.org/searches/Phat.cgi?id=MP:0013188
